# ATP synthesis coupled electron transport

Organism: Bos taurus
Source: Gene Ontology annotations
Aspect: biological process
Evidence codes: IBA biological aspect of ancestor; IEA electronic annotation; TAS traceable author statement

The transfer of electrons through a series of electron donors and acceptors, generating energy that is ultimately used for synthesis of ATP.

Genes annotated directly (2):
- COX2 (cytochrome c oxidase subunit II): involved in, IBA
- NDUFA7 (NADH:ubiquinone oxidoreductase subunit A7): involved in, TAS PMID:12837546; IEA

Genes annotated directly: involved in, IEA (5):
ND5, NDUFS1, MT-ND5, ND4L, ND4

Further genes annotated to more specific terms (69):
- COX4I1 (cytochrome c oxidase subunit 4I1)
- UQCR10 (ubiquinol-cytochrome c reductase, complex III subunit X)
- NDUFB6 (NADH:ubiquinone oxidoreductase subunit B6)
- UQCRQ (ubiquinol-cytochrome c reductase complex III subunit VII)
- NDUFS2 (NADH:ubiquinone oxidoreductase core subunit S2)
- COX7C (cytochrome c oxidase subunit 7C)
- SDHD (succinate dehydrogenase complex subunit D)
- A0A3Q1MQG7
- COX3 (cytochrome c oxidase subunit III)
- NDUFC2 (NADH:ubiquinone oxidoreductase subunit C2)
- LOC101903567 (cytochrome c oxidase subunit 7C, mitochondrial)
- COX7A1 (cytochrome c oxidase subunit 7A1)
- LOC132343845 (cytochrome c oxidase subunit 7A2, mitochondrial-like)
- COX5B (cytochrome c oxidase subunit 5B)
- ND6 (NADH dehydrogenase subunit 6)
- COX7A2 (cytochrome c oxidase subunit 7A2)
- NDUFS6 (NADH:ubiquinone oxidoreductase subunit S6)
- CYC1 (cytochrome c1)
- A0A3Q1LKB8
- A0A3Q1M1C3
- LOC132346172 (cytochrome c oxidase subunit 7A2, mitochondrial-like)
- CYCS (cytochrome c, somatic)
- UQCRB (ubiquinol-cytochrome c reductase binding protein)
- NDUFB9 (NADH:ubiquinone oxidoreductase subunit B9)
- UQCR11 (ubiquinol-cytochrome c reductase, complex III subunit XI)
- A0A3Q1M728
- COX7A2L (cytochrome c oxidase subunit 7A2 like)
- A0ABI0NMX6
- NDUFS7 (NADH:ubiquinone oxidoreductase core subunit S7)
- COX8B (cytochrome c oxidase subunit 8B)
- ND3 (NADH dehydrogenase subunit 3)
- CYCT (cytochrome c, testis)
- NDUFB2 (NADH:ubiquinone oxidoreductase subunit B2)
- UQCRFS1 (ubiquinol-cytochrome c reductase, Rieske iron-sulfur polypeptide 1)
- LOC101906743 (cytochrome c oxidase subunit 7C, mitochondrial)
- COX7B (cytochrome c oxidase subunit 7B)
- COX7B2 (cytochrome c oxidase subunit 7B2)
- ND2 (NADH dehydrogenase subunit 2)
- LOC783202 (cytochrome c oxidase subunit 8A, mitochondrial)
- COX5A (cytochrome c oxidase subunit 5A)
- COX6A1 (cytochrome c oxidase subunit 6A1)
- LOC132344161 (cytochrome c oxidase subunit 6C-like)
- NDUFV2 (NADH:ubiquinone oxidoreductase core subunit V2)
- MT-CO3
- SDHC (succinate dehydrogenase complex subunit C)
- UQCC3 (ubiquinol-cytochrome c reductase complex assembly factor 3)
- NDUFS8 (NADH:ubiquinone oxidoreductase core subunit S8)
- NDUFA11 (NADH:ubiquinone oxidoreductase subunit A11)
- COX8A (cytochrome c oxidase subunit 8A)
- NDUFS3 (NADH:ubiquinone oxidoreductase core subunit S3)
- A0AAA9SEY3
- NDUFA8 (NADH:ubiquinone oxidoreductase subunit A8)
- COX4I2 (cytochrome c oxidase subunit 4I2)
- CYTB (cytochrome b)
- SDHA (succinate dehydrogenase complex flavoprotein subunit A)
- LOC132343906 (cytochrome c oxidase subunit 7A2, mitochondrial-like)
- A0ABI0NMN6
- NDUFV3 (NADH:ubiquinone oxidoreductase subunit V3)
- A0A3Q1LGX7
- NDUFB8 (NADH:ubiquinone oxidoreductase subunit B8)
- NDUFAB1 (NADH:ubiquinone oxidoreductase subunit AB1)
- SDHAF2 (succinate dehydrogenase complex assembly factor 2)
- NDUFA10 (NADH:ubiquinone oxidoreductase subunit A10)
- UQCRH (ubiquinol-cytochrome c reductase hinge protein)
- NDUFV1 (NADH:ubiquinone oxidoreductase core subunit V1)
- COX6A2 (cytochrome c oxidase subunit 6A2)
- NDUFB3 (NADH:ubiquinone oxidoreductase subunit B3)
- A0A3Q1M132
- A0A3Q1MZQ1

Identifier: GO:0042773
Parent terms: is a respiratory electron transport chain; part of oxidative phosphorylation
Child terms with annotated genes: mitochondrial ATP synthesis coupled electron transport (74)
